# organelle envelope

Organism: Homo sapiens
Source: Gene Ontology annotations
Aspect: cellular component
Further genes annotated only to more specific terms: 1291
Evidence codes: IEA electronic annotation

A double membrane structure enclosing an organelle, including two lipid bilayers and the region between them. In some cases, an organelle envelope may have more than two membranes.

Genes annotated directly (1):
- VRK2 (VRK serine/threonine kinase 2): located in, IEA

Identifier: GO:0031967
Parent terms: is a cellular anatomical structure; part of membrane-bounded organelle; part of intracellular organelle
Child terms with annotated genes: nuclear envelope (464); mitochondrial envelope (856); organelle inner membrane (577); organelle outer membrane (272); organelle envelope lumen (103)
